Buspirone
Homo sapiens, Harmonizome dataset HMDB Metabolites of Enzymes

An azaspiro compound that is 8-azaspiro[4.5]decane-7,9-dione substituted at the nitrogen atom by a 4-(piperazin-1-yl)butyl group which in turn is substituted by a pyrimidin-2-yl group at the nitrogen atom. (Chemical Entities of Biological Interest Ontology, CHEBI_3223)

Link: http://www.hmdb.ca/metabolites/HMDB14633
Set type: metabolite
Association: protein-metabolite associations by manual literature curation
Measurement: association by literature curation

Genes (7):
- ABCB1 (ATP binding cassette subfamily B member 1)
- CYP2D6 (cytochrome P450 family 2 subfamily D member 6 (gene/pseudogene))
- CYP3A4 (cytochrome P450 family 3 subfamily A member 4)
- CYP3A5 (cytochrome P450 family 3 subfamily A member 5)
- CYP3A7 (cytochrome P450 family 3 subfamily A member 7)
- DRD2 (dopamine receptor D2)
- HTR1A (5-hydroxytryptamine receptor 1A)
